Organism: Homo sapiens
Source: Harmonizome dataset HMDB Metabolites of Enzymes
Set type: metabolite
Association: protein-metabolite associations by manual literature curation
Measurement: association by literature curation

Genes (10):
- LCT (lactase)
- GM2A (ganglioside GM2 activator)
- NEU4 (neuraminidase 4)
- B4GALNT1 (beta-1,4-N-acetyl-galactosaminyltransferase 1)
- HEXA (hexosaminidase subunit alpha)
- GLB1 (galactosidase beta 1)
- NEU2 (neuraminidase 2)
- NEU1 (neuraminidase 1)
- ST3GAL5 (ST3 beta-galactoside alpha-2,3-sialyltransferase 5)
- HEXB (hexosaminidase subunit beta)

Set: Ganglioside GA2 (d18:1/24:1(15Z))
Link: http://www.hmdb.ca/metabolites/HMDB04894
